# Nystagmus 1 congenital X- linked

Organism: Homo sapiens
Source: Enrichr library Rare Diseases GeneRIF ARCHS4 Predictions
Set type: genes associated with a disease
Resource: https://www.ncbi.nlm.nih.gov/gene/about-generif

Genes (200):
ADGRD2 P2RX5-TAX1BP3 TYR NQO2 CTB-60B18.10 CARD14 DNAAF8 MC1R ZNF276 GPR161 BRICD5 RP11-347C12.3 DNASE1L2 OSTM1 EME2 MITF TBC1D16 MRE11 TEKTIP1 FMN1 PAQR4 TSPAN10 RPS3AP3 FREY1 MTMR2
AC004980.7 CABLES1 TAS1R3 MIMS1 NKPD1 RNF224 MAP3K12 COX18 TRIM41 HYPK RAD51D DRC9 RP11-69H7.2 RTEL1-TNFRSF6B ST6GALNAC2 DNAH17 CCDC57 SLC24A5 ROPN1B WFDC1 ACP4 RNF225 CIMAP1A AC156455.2 ZNF814
NARS2 LRMDA SPSB2 TSPAN31 MRNIP ARHGAP8 PHACTR1 ZNF442 C10orf90 FZR1 SLFNL1 ANTKMT IGHVII-30-43 TCF23 TFAP2A SLC68A1 GSTP1 TMEM184A GGCX CDK2 JMJD8 GPR179 LHFPL5 SLC35F2 KRABD2
BACE2 TPCN2 FSCN2 SPIRE2 ZNF79 P2RX2 DSTYK SACK1E RCVRN CSNK1D PTGER1 ACTL11P CCDC82 WFIKKN1 CICP16 TMEM120B TEX2 FOXD4L1 FOXD4L3 PDE10A BEST1 IFFO1 TMC5 CIMAP1B TYRP1
MPI PRSS53 HCAR1 TMEM213 MCRIP2 PEX39 SPMIP2 PPP6R3 RABL6 KLC3 CGB7 AP006285.2 MSLNL RP11-3K24.2 COX20 ZNF446 IMPG1 AJM1 KAZALD1 CBFA2T2 RECQL4 RXFP4 P2RY11 HSD17B1P1 CTD-2521M24.13
GSTT1 CEP57 RXRG AP006285.1 CTU2 OR6L2P RP11-551L14.7 VPS53 TRPM1 PIR PANO1 MFSD12 ST3GAL2 RCE1 TDRD12 CTD-2540L5.9 WDR97 LRRC24 B3GALT4 PMEL CIAO3 ABCB5 FDPSP8 OCA2 SLC16A6
TP53TG3F PPARGC1A CFAP410 RP11-758N13.3 RHO RAB26 NANOS1 AMH E4F1 TBC1D7 TIGD5 SLC45A2 LENEP FOXD4L4 GAPDHS DCT NTN3 IQCN TMEM33 MSH4 ZNF324 SLC5A4 HAGHL MLANA KLB
GPR143 SIGLEC11 SCAND2P PDE6A SOX10 STRC SLC27A1 ALG8 KRT8P29 SLC35B2 TRIM73 MCCD1 C20orf144 MCMDC2 ENOSF1 CCDC24 RAB11FIP3 EXOC3 DMPK PKD1L2 NT5DC3 CCDC171 AC006014.8 ZDHHC11 SFXN2
